# protein retention in ER lumen

Organism: Macaca mulatta
Source: Gene Ontology annotations
Aspect: biological process
Evidence codes: IBA biological aspect of ancestor; IEA electronic annotation

The retention in the endoplasmic reticulum (ER) lumen of soluble resident proteins. Sorting receptors retrieve proteins with ER localization signals, such as KDEL and HDEL sequences or some transmembrane domains, that have escaped to the cis-Golgi network and return them to the ER. Abnormally folded proteins and unassembled subunits are also selectively retained in the ER.

Genes annotated directly (6):
- ERLEC1 (endoplasmic reticulum lectin 1): involved in, IBA
- KDELR1 (KDEL endoplasmic reticulum protein retention receptor 1): involved in, IEA
- KDELR2 (KDEL endoplasmic reticulum protein retention receptor 2): involved in, IEA; IBA
- KDELR3 (KDEL endoplasmic reticulum protein retention receptor 3): involved in, IEA; IBA
- OS9 (OS9 endoplasmic reticulum lectin): involved in, IBA; IEA
- RER1 (retention in endoplasmic reticulum sorting receptor 1): involved in, IBA

Identifier: GO:0006621
Parent terms: is a maintenance of protein localization in endoplasmic reticulum
